Organism: Saccharomyces cerevisiae S288C
Source: Gene Ontology annotations
Aspect: biological process
Evidence codes: IGI genetic interaction; IMP mutant phenotype

Genes annotated directly (1):
- DCS1 (5'-(N(7)-methyl 5'-triphosphoguanosine)-(mRNA) diphosphatase): involved in, IGI with DHH1 PMID:16260594; IGI with SKI2 PMID:16260594; IMP PMID:16260594

Further genes annotated to more specific terms (7):
DCP1, NOT5, DCP2, RAI1, MOT2, CDC36, EDC3

GO term: nuclear-transcribed mRNA catabolic process, deadenylation-independent decay
A pathway of degradation of nuclear-transcribed mRNAs that proceeds through a series of steps that is independent of deadenylation, but requires decapping followed by transcript decay, and that can regulate mRNA stability.
Identifier: GO:0031086
Synonyms: deadenylation-independent mRNA decay; deadenylylation-independent mRNA decay; mRNA breakdown, deadenylation-independent decay; mRNA catabolic process, deadenylation-independent; mRNA catabolic process, deadenylylation-independent; mRNA catabolism, deadenylation-independent
Parent terms: is a nuclear-transcribed mRNA catabolic process
Child terms with annotated genes: deadenylation-independent decapping of nuclear-transcribed mRNA (7)
